Organism: Homo sapiens
Source: Harmonizome dataset DisGeNET Gene-Disease Associations
Set type: disease
Association: gene-disease associations curated from genetic association studies
Measurement: genetic association by data aggregation from genome-wide association and other genetic association studies

Genes (110):
ABCA4 ACKR1 ACKR3 ADRA1A ADRA2B AFP AGBL2 ALYREF ANGPT2 APC APOE APP BCL2 BRS3 BTLA CASP1 CASP8 CCR8 CD160 CD28 CD34 CEACAM5 CNP COL17A1 COL18A1
CSF2 CTNNB1 CXCL10 CXCR6 CYP2B6 DEFB1 EDNRA EGFL7 ERBB2 EREG ESR1 FAAP24 FKBP4 FLI1 FOLH1 FYTTD1 GAD2 GNA12 GPR42 HBB HBE1 HLA-A HLA-B HLA-C HLA-DRB1
HM13 HMOX1 ICAM1 IFNB1 IFNG IL10 IL2 IL2RA IL32 IL6 IL7R KDM1A KLRG1 KRAS LAMC2 LAT LGALS9 LPAR2 LTA LTB LTBR MALT1 MBD2 MBL2 MIP
MRGPRF MYH9 MYLK NECTIN1 NF2 NINJ2 NOD2 NTSR1 PAX5 PENK PHGDH PPP1R15A PTEN PTGS2 RBFOX2 RNPS1 RTEL1 SAMHD1 SLC11A1 SOAT1 SSTR4 STAT1 SUMO2 TERT TNF
TNFRSF14 TNFRSF6B TNFSF11 TNFSF14 TNFSF15 TP53 URI1 USP7 VEGFA XCR1

Gene set: Herpes Nos
Link: https://www.disgenet.org/browser/0/1/0/C0019340
